# steroid biosynthetic process

Organism: Xenopus laevis
Source: Gene Ontology annotations
Aspect: biological process
Evidence codes: IEA electronic annotation

The chemical reactions and pathways resulting in the formation of steroids, compounds with a 1,2,cyclopentanoperhydrophenanthrene nucleus; includes de novo formation and steroid interconversion by modification.

Genes annotated directly: acts upstream of or within, IEA (15):
cyp17a1.L, cyp21a2.L, dhcr7.L, fdft1.L, fdft1.S, hsd3b1.L, hsd3b7.L, hsd3b7.S, hsd3b7l.L, nsdhl.L, nsdhl.S, sdr42e1.L, sdr42e2.L, star.L, star.S

Further genes annotated to more specific terms (14):
cyp11a1.S, dhcr7.S, hsd17b12.L, hsd17b12.S, insig2.L, lbr.S, lss.S, mvd.L, pmvk.L, rdh8.S, sqle.L, sqle.S, tm7sf2.L, XB1000829.S

Identifier: GO:0006694
Synonyms: steroid anabolism; steroid biosynthesis; steroid formation; steroid synthesis; steroidogenesis
Parent terms: is a steroid metabolic process; is a lipid biosynthetic process
Child terms with annotated genes: sterol biosynthetic process (12); steroid hormone biosynthetic process (6)
